RAP2C
Homo sapiens, Enrichr library BioPlex 2017

Set type: proteins that physically interact with the named protein or belong to its complex
Resource: http://bioplex.hms.harvard.edu/

Genes (12):
RABGGTB CCT6B RHOA RAP1GDS1 CCT6A CCT2 PDCL TCP1 CCT7 CCT4 CCT3 MAP4K4
